# positive regulation of telomeric loop disassembly

Organism: Mus musculus
Source: Gene Ontology annotations
Aspect: biological process
Evidence codes: IDA direct assay

Any process that activates or increases the frequency, rate or extent of telomeric loop disassembly.

Genes annotated directly (1):
- Rtel1 (regulator of telomere elongation helicase 1): involved in, IDA PMID:22579284

Further genes annotated to more specific terms (2):
Pot1b, Pot1a

Identifier: GO:1904535
Synonyms: positive regulation of T loop disassembly; up regulation of T loop disassembly; up regulation of telomeric loop disassembly; up-regulation of T loop disassembly; up-regulation of telomeric loop disassembly; upregulation of T loop disassembly
Parent terms: is a positive regulation of telomere maintenance; is a regulation of telomeric loop disassembly
Regulates: positively regulates telomeric loop disassembly
Child terms with annotated genes: positive regulation of telomeric D-loop disassembly (2)
